MP:0008481 increased spleen germinal center number
Mus musculus, Enrichr library MGI Mammalian Phenotype 2017

Set type: genes associated with a phenotype

Genes (18):
Becn1, Gabpb2, Ighm, Rgs13, Mir146, Tcirg1, Tnfsf13, Mad2l1, C5ar1, Prkcd, Bhlhe40, S1pr2, Tyrobp, Esr1, Ikzf3, C4a, Polb, Ptpn22
